Organism: Homo sapiens
Source: ChEA3 tissue library, urinary
Content: genes co-expressed with the factor in samples of this tissue

Co-expressed genes (300):
CREBRF LRRTM2 CPEB3 DPP8 TNRC6B IGIP MKLN1 FBXL17 CPEB4 SOX6 SMARCA2 RUFY3 TNRC6A RALGAPA1 RP11-16E23.4 TRPM7 ATXN7L1 CTD-2623N2.3 FAM120C MTHFD1P1 LARP4P CACNG2 MYO9A MAF MIA2
LST1 TAOK3 RP11-106D4.3 INO80D UBR3 ZNF233 GPR21 CBX3P3 ARID1B ARHGAP5 ITPR1 CHD9 WNK1 RP11-697N18.1 H3-5 HSPA9P1 TENT4B FAM120A PSMA6P1 IRAK1BP1 RP13-93L13.2 ERBIN WDFY2 EEF1DP3 AL596220.1
CD40LG THAP12P3 NIPBL KIF16B ENTR1P2 RP4-791C19.1 CTD-2179L22.1 RPL7P57 TUBG1P RP11-480I12.2 TCF20 BRD7P5 OLA1P1 ABCF2P1 AFG1L AGGF1P8 ATP5MGL PTER EIF4A1P6 HLA-F RPL30P14 OR7E59P FNIP2 RP5-1158E12.2 KLLN
CSNK1A1L RP4-775C13.1 KRT89P BRD7P2 RP11-384B12.2 RP11-241J12.3 CD180 RNF113B TARM1 BRAFP1 NME7 AC006539.2 EIF5P1 AC005014.5 FNDC9 RP11-603K19.1 RBMY2FP CHRNA2 DHX9P1 AC016753.1 ZNF106 RP3-406A7.3 AC013470.6 MTND4P14 VPS54
CTD-2647E9.1 AF131215.1 RP11-161H23.10 KRT26 AC006028.11 RP11-295H24.3 CCT4P1 AC005077.7 RP11-380G5.3 RP11-126D17.1 KCNJ5 MSI2 AC079150.2 BTF3P9 IMMTP1 RP11-23F23.3 RP11-956A19.1 RP11-555H23.1 AL138479.3 HSPA8P16 POTEKP PTGES3P1 RP11-482L11.1 HSP90B2P RP13-75G22.1
RP11-334L9.1 HNRNPA1P43 RP3-432I18.1 RP5-1041C10.3 GLDCP1 RPLP1P11 UBE2NL SCAPER CCT5P1 CTC-325H20.7 MTRNR2L13 CYCSP29 RP11-386M24.4 RP11-124D2.7 NUCKS1P1 ANP32BP3 AP000568.2 RP11-32B5.1 AC005795.1 HNRNPA1P18 HSP90AB7P CTA-714B7.4 RP11-680L20.1 COP1P1 RPL17P51
ACTG1P17 RP6-218J18.2 RP11-438L7.3 POTEJ RP11-123M21.2 RP5-837J1.1 NDUFB5P1 SDC4P ACADL UBBP1 RPS4XP3 UBBP3 RP11-524L6.2 AIMP1P1 SEPTIN7P8 RP11-129H15.4 TREML2 UBBP4 AC099535.4 SLC25A5P5 RPS19P1 THAP12P9 ALDOAP2 CHCHD3P3 RP11-641A6.5
AC138517.6 BORCS8 OR7A17 AC111200.7 ATAD2B ACTG1P21 DNAJB1P1 WBP11P1 COX6CP16 WASF4P RP11-30M20.1 PRR13P4 RIOK3P1 ARL2BPP2 PGAM1P2 HNRNPH1P2 RP1-146I3.1 RP11-572M11.2 CTB-85P21.1 UBE2HP1 PTMAP8 RP11-672L10.5 AC079305.5 RP11-1217F2.1 RP11-492I2.1
TECRP2 RP11-329A14.2 RP3-393P12.1 VTI1BP1 AC104076.2 ST13P18 RP1-136J15.5 RPL7L1P12 AFG3L2P1 RPS4XP10 RP11-286H14.4 XIAP HNRNPA1P46 RPL35P5 RP11-471J7.1 H4C12 RP11-154D3.1 AC009502.1 RP11-147K6.2 HSPA1L PTMAP2 RP11-804H8.5 RPS4XP20 SUCLA2P3 AC068137.13
PFN1P1 HNRNPH1P3 RP11-490K7.1 PTBP1P CTB-95D12.1 PTMAP1 RP11-759L5.2 CDK13 TOMM20P2 RP11-229A12.2 BTF3L4P3 RP1-130L23.1 KRT8P10 RP11-313E4.1 AC108039.1 SLC25A5P8 AC092573.2 AC017079.3 KB-1205A7.1 RP3-437C15.1 NPM1P49 RP11-55K22.2 RP11-538P18.1 PES1P2 HSPA8P14
BMPR1AP1 RP11-467L13.4 PLA2G7 RP11-92C4.4 AC114755.4 HS6ST1P1 RAP1BP1 RPL17P20 RP11-37J13.1 RP6-29D12.3 ARL6IP1P1 SERBP1P6 RP11-434I12.5 RPL34P33 RP11-514O12.4 YWHAQP7 KRABD5 RP11-305L7.5 WWP1 AP000619.6 RPS17P2 ACTR3P3 RPL19P14 NFIA CCDC186
RPL30P2 CBX3P5 RP11-57K17.1 ELL2P1 RP11-166J22.1 CYLC2 ZNF625 RP11-343B5.1 RBM8B HSP90AB6P RPL36AP6 RPL7P5 STRN3 RPS23P7 RPL7AP38 CLIC4P1 RP11-347H15.2 RP11-77P16.1 EEF1B2P2 CTD-2102P23.1 RP1-182O16.1 RP11-241F15.9 DPH3P1 VWA8P1 RP11-164H5.1

Transcription factor: PURA (purine rich element binding protein A)
